GO term: negative regulation of late endosome to lysosome transport
Species: Mus musculus
Database: Gene Ontology annotations
Description: Any process that stops, prevents or reduces the frequency, rate or extent of late endosome to lysosome transport.
Identifier: GO:1902823
Synonyms: down regulation of late endosome to lysosome transport; down-regulation of late endosome to lysosome transport; downregulation of late endosome to lysosome transport
Parent terms: is a regulation of late endosome to lysosome transport; is a negative regulation of vacuolar transport
Regulates: negatively regulates late endosome to lysosome transport
Aspect: biological process
Evidence codes: IEA electronic annotation; ISO sequence orthology

Genes annotated directly (1):
- Vps35 (VPS35 retromer complex component): involved in, IEA; ISO
